Organism: Homo sapiens
Source: DIANA-TarBase v9

Targets supported by HITS-CLIP (1):
EME2

microRNA: hsa-miR-2392
